Organism: Homo sapiens
Source: Enrichr library BioPlanet 2019
Set type: genes taking part in a curated pathway
Resource: https://tripod.nih.gov/bioplanet/

Genes (22):
- IKBKG (inhibitor of nuclear factor kappa B kinase regulatory subunit gamma)
- UBE2N (ubiquitin conjugating enzyme E2 N)
- CD4 (CD4 molecule)
- TAB2 (TGF-beta activated kinase 1 (MAP3K7) binding protein 2)
- RIPK2 (receptor interacting serine/threonine kinase 2)
- CHUK (component of inhibitor of nuclear factor kappa B kinase complex)
- NFKB1 (nuclear factor kappa B subunit 1)
- NFKBIA (NFKB inhibitor alpha)
- CARD11 (caspase recruitment domain family member 11)
- IKBKB (inhibitor of nuclear factor kappa B kinase subunit beta)
- TRAT1 (T cell receptor associated transmembrane adaptor 1)
- MALT1 (MALT1 paracaspase)
- PDPK1 (3-phosphoinositide dependent protein kinase 1)
- PRKCQ (protein kinase C theta)
- RELA (RELA proto-oncogene, NF-kB subunit)
- UBE2V1 (ubiquitin conjugating enzyme E2 V1)
- MAP3K7 (mitogen-activated protein kinase kinase kinase 7)
- INPP5D (inositol polyphosphate-5-phosphatase D)
- TRAF6 (TNF receptor associated factor 6)
- PTEN (phosphatase and tensin homolog)
- LCK (LCK proto-oncogene, Src family tyrosine kinase)
- BCL10 (BCL10 immune signaling adaptor)

Gene list: T cell receptor downstream signaling
